Organism: Rattus norvegicus
Source: miRDB v6.0
Method: targets predicted by MirTarget, scored from 50 to 100; a score above 80 is most likely real

Predicted targets, score 80 to 90 (5):
Cd302, Parp14, Pcdh9, Senp3, Xpo6

Predicted targets, score 90 to 100 (2):
- Irx2 (iroquois homeobox 2)
- Wiz (WIZ zinc finger)

microRNA: rno-miR-132-5p
